# HLX (H2.0 like homeobox)

Organism: Homo sapiens
Source: ChEA3, ARCHS4 co-expression library
Content: the 300 genes whose expression follows the factor's most closely across public RNA-seq samples

Co-expressed genes (300):
PILRA, LILRB2, SPI1, OSCAR, HCK, TNFRSF1B, C5AR1, TYROBP, LILRB3, SOCS3, NCF2, AMPD3, EHD1, CYTH4, SBNO2, RNF19B, CEBPB, EMILIN2, ITGB2, CTSZ, SLC15A3, ARRB2, FCGRT, LGALS9, PLEKHO2,
IL1RN, TYMP, GRN, CYBA, NCF4, SLC43A2, BCL3, NCF1C, VASP, GMIP, CD68, PPP1R18, LILRA6, NFAM1, MAN2B1, EFHD2, TNIP1, TCIRG1, WAS, SIRPA, ARAP1, MYO1F, AP5B1, CFP, CCR1,
UNC93B1, FMNL1, LRRC25, SIGLEC5, FGR, ADGRE2, SIGLEC9, SECTM1, DOK3, TLR8, NCF1, AQP9, LYN, ADAM8, OGFR, LAPTM5, NADK, GRAMD1A, HK3, IL6R, LILRA3, NINJ1, ICAM1, NCF1B, ITGAX,
GPSM3, TLR2, RIN3, ABTB1, LSP1, CEACAM3, FPR1, PLEKHO1, LILRB4, RHOG, PTAFR, MYO9B, GNAI2, PLAUR, SLAMF7, LITAF, ADGRG3, ZYX, FPR2, ZDHHC18, SIRPB2, PRKCD, STK40, PLCB2, CCR5,
CXCR1, SIGLEC1, TNFRSF10C, MX2, IFI30, LILRA5, RASGRP4, SMAP2, TRIM25, LILRA2, HRH2, SIGLEC14, ALOX5, NFKB2, CTSS, ELF4, TNFRSF1A, IL17RA, TLR4, SHKBP1, PFKFB3, SIRPB1, DENND3, PIK3R5, CD274,
IL27, MGAT1, ADGRE5, DYSF, PSAP, MMP9, PARVG, ARHGAP4, THEMIS2, IRF5, CXCR2, LCP2, ACSL1, SQOR, NIPAL4, FFAR2, NRROS, TGFB1, CLEC4E, MNDA, MMP25, LILRB1, GPR84, ICAM3, TNFAIP2,
TBXAS1, ADGRE3, ATG16L2, PTPN6, HCLS1, TNIP3, GLT1D1, DPEP2, IGSF6, ITGAM, CD14, FAM157A, ACOD1, ARHGAP27, CSF3R, MXD1, SOD2, HLA-B, FERMT3, FRAT1, LILRB5, R3HDM4, LST1, P2RY13, IFNGR2,
VAV1, NPL, IRF7, GRK2, STK10, EHBP1L1, TRAF1, ABCD1, SIPA1, APOBEC3A, BATF2, ADGRE1, RPS6KA1, SLC2A6, ARHGAP30, RARA, PML, FCER1G, PARP10, HLA-A, SH3BP2, AIF1, MAP3K11, PROK2, FLVCR2,
STX11, MBOAT7, MOB3A, ELL, HCAR2, ARHGEF2, HLA-C, PIM3, FCGR3A, NLRC4, MSC, ARHGAP45, TOM1, STAB1, GLIPR2, CAPG, VNN2, FOLR2, METRNL, PLBD1, CREG1, FCGR3B, ADA2, XPO6, RAB7B,
CHST15, C1QA, STXBP2, NBEAL2, IL10RA, CHST11, IFITM2, IL1B, CTSB, SLC12A9, MSRB1, RASSF2, HLA-E, KCNQ1, SH3BP1, NAMPT, STAT6, SRC, MYO1G, CORO1A, FRAT2, RNF130, HCAR3, RELT, RGS19,
KCNN4, EVI2B, CD300LB, FOSL2, FCN1, FGD3, FES, GPR132, SLC6A6, LRP10, PRAM1, NUMB, SPHK1, B3GNT8, TFEB, CLEC7A, ZNF467, TALDO1, MAPKAPK2, ADORA2A, ZBTB7B, GRINA, TNFRSF14, CCDC88B, NIBAN1,
S100A9, JAML, CLEC4D, PLEKHM2, TNFSF13, SEMA4A, MCL1, MAP3K3, SLC7A7, TICAM1, CD4, FUCA1, SRGN, OXER1, CSF1R, HCG27, PTPRJ, LILRA1, LCP1, PHOSPHO1, CYBB, MPEG1, TFEC, IMPDH1, RELB
